Organism: Arabidopsis thaliana
Source: Gene Ontology annotations
Aspect: biological process
Evidence codes: IEA electronic annotation; IGI genetic interaction; IMP mutant phenotype; ISS sequence or structural similarity

Genes annotated directly (7):
- SOB5 (suppressor of phytochrome b 5): acts upstream of or within, IMP PMID:16709198 | involved in, IEA
- ETR1 (Signal transduction histidine kinase, hybrid-type, ethylene sensor): acts upstream of or within, IMP PMID:15773852
- SOFL1 (SOB five-like 1): acts upstream of or within, IMP PMID:20011053 | involved in, IEA
- SOFL2 (SOB five-like 2): acts upstream of or within, IMP PMID:20011053 | involved in, IEA
- RGLG2 (RING domain ligase2): acts upstream of or within, IGI with RGLG1 PMID:17586653
- APT1 (adenine phosphoribosyl transferase 1): acts upstream of or within, IMP PMID:23658065 | involved in, IMP PMID:23658065
- UGT76C2 (UDP-glucosyl transferase 76C2): acts upstream of or within, IMP PMID:22051886

Genes annotated directly: involved in, IEA; ISS (4):
AT3G30580, AT4G33800, AT5G38790, AT1G58460

Genes annotated directly: involved in, IEA (7):
- CKX7
- CKX2
- CKX4
- CKX3
- CKX5
- CKX6
- CKX1

Further genes annotated to more specific terms (20):
CYP735A1, CYP735A2, IPT1, IPT2, IPT3, IPT4, IPT5, IPT6, IPT7, IPT8, LOG1, LOG2, LOG3, LOG4, LOG5, LOG6, LOG7, LOG8, LOG9, STM

GO term: cytokinin metabolic process
The chemical reactions and pathways involving cytokinins, a class of adenine-derived compounds that can function in plants as growth regulators.
Identifier: GO:0009690
Synonyms: cytokinin metabolism
Parent terms: is a amine metabolic process; is a hormone metabolic process
Child terms with annotated genes: cytokinin biosynthetic process (27); cytokinin catabolic process (6)
